axo-dendritic transport
Xenopus laevis, Gene Ontology annotations

The directed movement of organelles or molecules along microtubules in neuron projections.

Identifier: GO:0008088
Parent terms: is a transport along microtubule
Child terms with annotated genes: axonal transport (2)
Aspect: biological process
Evidence codes: ISS sequence or structural similarity

Genes annotated directly (1):
- app.L (amyloid beta precursor protein L homeolog): acts upstream of or within, ISS

Further genes annotated to more specific terms (2):
spast.S, mgarp.L
